regulation of vasoconstriction by circulating norepinephrine (GO:0003117)
Mus musculus, miEAA, GO Annotations indirect mature

microRNAs (1):
- mmu-miR-124-3p
